Set: MEF2C-AS2
Species: Homo sapiens
Database: Enrichr library lncHUB lncRNA Co-Expression
Set type: genes whose expression correlates most with the named gene across public RNA-seq samples
Resource: https://amp.pharm.mssm.edu/lnchub/

Genes (100):
- ACTA1 (actin alpha 1, skeletal muscle)
- ACTN2 (actinin alpha 2)
- AGBL1 (AGBL carboxypeptidase 1)
- AMPD1 (adenosine monophosphate deaminase 1)
- ANKRD23 (ankyrin repeat domain 23)
- APOBEC2 (apolipoprotein B mRNA editing enzyme catalytic subunit 2)
- ATP2A1 (ATPase sarcoplasmic/endoplasmic reticulum Ca2+ transporting 1)
- C10orf71 (chromosome 10 open reading frame 71)
- CACNA1S (calcium voltage-gated channel subunit alpha1 S)
- CACNB1 (calcium voltage-gated channel auxiliary subunit beta 1)
- CAMK2A (calcium/calmodulin dependent protein kinase II alpha)
- CAP2 (cyclase associated actin cytoskeleton regulatory protein 2)
- CASQ1 (calsequestrin 1)
- CAVIN4 (caveolae associated protein 4)
- CKM (creatine kinase, M-type)
- CMYA5 (cardiomyopathy associated 5)
- COX6A2 (cytochrome c oxidase subunit 6A2)
- CSRP3 (cysteine and glycine rich protein 3)
- DDN (dendrin)
- DHRS7C (dehydrogenase/reductase 7C)
- DUSP13B (dual specificity phosphatase 13B)
- DUSP29 (dual specificity phosphatase 29)
- DYSF (dysferlin)
- EPM2A (EPM2A glucan phosphatase, laforin)
- EPS15 (epidermal growth factor receptor pathway substrate 15)
- ETS1 (ETS proto-oncogene 1, transcription factor)
- FBXO40 (F-box protein 40)
- GIMAP6 (GTPase, IMAP family member 6)
- GIMAP8 (GTPase, IMAP family member 8)
- HRC (histidine rich calcium binding protein)
- KATNAL1 (katanin catalytic subunit A1 like 1)
- KCNA7 (potassium voltage-gated channel subfamily A member 7)
- KLHL33 (kelch like family member 33)
- KLHL40 (kelch like family member 40)
- KLHL41 (kelch like family member 41)
- LDB2 (LIM domain binding 2)
- LDB3 (LIM domain binding 3)
- LMOD2 (leiomodin 2)
- LMOD3 (leiomodin 3)
- LRRC30 (leucine rich repeat containing 30)
- MAPRE2 (microtubule associated protein RP/EB family member 2)
- MB (myoglobin)
- MEF2A (myocyte enhancer factor 2A)
- MEF2C (myocyte enhancer factor 2C)
- MYBPC2 (myosin binding protein C2)
- MYF6 (myogenic factor 6)
- MYH13 (myosin heavy chain 13)
- MYH2 (myosin heavy chain 2)
- MYH6 (myosin heavy chain 6)
- MYH7 (myosin heavy chain 7)
- MYL1 (myosin light chain 1)
- MYL2 (myosin light chain 2)
- MYLK2 (myosin light chain kinase 2)
- MYO18B (myosin XVIIIB)
- MYOM1 (myomesin 1)
- MYOM2 (myomesin 2)
- MYOT (myotilin)
- MYOZ1 (myozenin 1)
- MYOZ2 (myozenin 2)
- MYOZ3 (myozenin 3)
- MYPN (myopalladin)
- NEB (nebulin)
- NR3C1 (nuclear receptor subfamily 3 group C member 1)
- NRAP (nebulin related anchoring protein)
- PJA2 (praja ring finger ubiquitin ligase 2)
- PLPP7 (phospholipid phosphatase 7 (inactive))
- PPP1R16B (protein phosphatase 1 regulatory subunit 16B)
- PPP1R27 (protein phosphatase 1 regulatory subunit 27)
- PPP1R3A (protein phosphatase 1 regulatory subunit 3A)
- PRKCB (protein kinase C beta)
- RAPGEF1 (Rap guanine nucleotide exchange factor 1)
- RAPGEF2 (Rap guanine nucleotide exchange factor 2)
- RASGRF2 (Ras protein specific guanine nucleotide releasing factor 2)
- RBFOX1 (RNA binding fox-1 homolog 1)
- RGS7BP (regulator of G protein signaling 7 binding protein)
- RPL3L (ribosomal protein L3 like)
- S1PR1 (sphingosine-1-phosphate receptor 1)
- SCN4A (sodium voltage-gated channel alpha subunit 4)
- SGTB (small glutamine rich tetratricopeptide repeat co-chaperone beta)
- SLN (sarcolipin)
- SMCO1 (single-pass membrane protein with coiled-coil domains 1)
- SMPX (small muscle protein X-linked)
- SMTNL1 (smoothelin like 1)
- SNRK (SNF related kinase)
- SRL (sarcalumenin)
- STAC3 (SH3 and cysteine rich domain 3)
- STRIT1 (small transmembrane regulator of ion transport 1)
- SYNJ1 (synaptojanin 1)
- TCAP (titin-cap)
- TMOD4 (tropomodulin 4)
- TRDN (triadin)
- TTN (titin)
- TXLNB (taxilin beta)
- UCP3 (uncoupling protein 3)
- UNC45B (unc-45 myosin chaperone B)
- XIRP1 (xin actin binding repeat containing 1)
- XIRP2 (xin actin binding repeat containing 2)
- YIPF7 (Yip1 domain family member 7)
- ZEB2 (zinc finger E-box binding homeobox 2)
- ZNF366 (zinc finger protein 366)
